Organism: Escherichia coli K-12
Source: Gene Ontology annotations
Aspect: molecular function
Evidence codes: EXP inferred from experiment; IDA direct assay; IEA electronic annotation; NAS non-traceable author statement

Genes annotated directly (1):
- alaE (L-alanine exporter): enables, EXP PMID:21531828; IDA PMID:26073055; IEA

Complexes and other annotated entities (1):
- ygaZH putative valine exporter complex: enables, NAS PMID:17463081

Further genes annotated to more specific terms (5):
lysO, rhtA, rhtB, rhtC, tdcC

GO term: L-amino acid efflux transmembrane transporter activity
Enables the transfer of an L-amino acid from the inside of the cell to the outside of the cell across a membrane.
Identifier: GO:0034639
Synonyms: L-amino acid efflux permease activity; L-amino acid export transporter activity
Parent terms: is a L-amino acid transmembrane transporter activity; is a efflux transmembrane transporter activity
Child terms with annotated genes: threonine efflux transmembrane transporter activity (4); L-lysine efflux transmembrane transporter activity (1)
